Organism: Homo sapiens
Source: Harmonizome dataset COMPARTMENTS Text-mining Protein Localization Evidence Scores
Set type: cellular component
Association: protein-cellular component associations from automated text-mining of biomedical literature
Measurement: association by text-mining

Genes (2501):
TFAM, POLG, PML, CDK9, TP53, FBLL1, NUCLEOLIN, NPM1, CCNT1, COIL, MT-ATP8, SP100, LMNA, MARS1, SRSF2, TWNK, RAD51, HVCN1, DAXX, H3-3B, H3-3A, H3-7, PCNA, FANCD2, HEXIM1,
CS, ATM, MCM2, MCM7, HDAC9, CBS, HSPA4, TOP1, CDC45, NPTX2, UBTF, UCN, CDC6, NDC1, SYCP3, TERF1, HDAC1, GJB2, MLH1, DGUOK, POLI, SOD2, EMD, NSMF, TRIM21,
LMNB1, RPA2, DNAH8, WRN, MDM2, FANCA, OGG1, TINF2, SPO11, BRCA1, HNRNPC, COX6CP4, TYMP, INS, RAD52, BRCA2, HNRNPDL, CHEK1, CDK8, SUPT5H, H2AX, POT1, CDKN2A, LMNB2, SATB1,
BRD4, STN1, H4C3, H4C2, H4C1, H4C6, H4C5, H4C4, H4C12, H4C11, H4C9, H4C8, H4C15, H4C14, H4C13, H4C16, COX4I1, NRF1, SMN2, SETD1A, CDC14A, SSBP1, TAT, RPA1, CHD4,
FANCC, OTC, PEX14, NPB, MTA1, CAT, BAX, CDK2, TFB2M, NUMA1, PRKN, TARBP2, ATR, CHCHD4, RFC4, PPARG, CDT1, RFC1, MTERF1, RARA, REM2, XPO1, LBR, RFC3, RFC5,
SYCP1, RNASE1, RFC2, CASP3, XPA, KAT2B, GMNN, RTF1, H2BC26, H2BC18, H2BC9, H2BC5, SLC26A4, POLG2, H2BC7, H2BC4, H2BC1, HNRNPU, MRE11, POLRMT, MPV17, SUMO2, SUMO3, RRM2B, TBP,
CPSF3, BCL6, TERT, TAF8, FXN, JAG2, FANCI, CPSF1, RAG1, EZH2, ESR1, SIRT1, MED12, ELOB, MTA2, PARP1, DNTT, PPARGC1A, SYP, ZBTB16, MATR3, CUL5, FANCM, SUCLA2, RAD50,
MED1, MFN2, ENO2, RAD9A, CD34, NCAM1, SUPT4H1, ZEB1, SMN1, BCKDK, PRKDC, MYC, SIN3A, GINS4, CD4, ZMPSTE24, MSH2, HDAC3, HDAC2, ATRIP, ELOA, GFER, CREBBP, CDC73, FANCF,
TFB1M, FBXO17, SARS1, ZKSCAN7, PTGS1, CD68, TOPBP1, ATRX, SMARCA4, SAFB, CTR9, FAM20C, MMUT, SUZ12, MED13, MSH4, LGALS4, CUL2, RAD17, MDH2, CSTF2, DNA2, SETD2, CDK1, KRT7,
GTF2B, DHFR, ACO2, HSPD1, TRRAP, ELL, AR, FEN1, RNASEH2A, SMARCA2, CD5, KRT20, CSN1S1, MED23, AFF4, CDKN1A, ATXN7, MDH1, NDUFA1, CD79A, H2AC20, H2AC18, H2AC19, FANCE, CDH1,
ZEB2, LIG1, NHP2, CTSS, TK2, FANCL, KAT5, CCND1, SRSF1, RECQL4, AIFM1, SUMO1, LEO1, CDK7, CCNC, ELOC, EXO1, RPS3, YY1, BRIP1, CSTF3, SLC25A17, OPA1, VHL, SURF1,
MGAM, PRIM1, FUT3, SUPT6H, DKC1, CDC7, CCNT2, SMC3, FOS, HNRNPA1, MFN1, TOP3A, MUTYH, SLC25A4, CASK, TIMM9, SUCLG1, RBBP4, ARHGAP21, PSPC1, RBX1, UNG, BANF1, LARP7, SRY,
MED19, NR3C1, LIG3, SYCP2, STAG3, ALB, TCEA1, WDR5, MTA3, MCM6, MLANA, H2AB2, SIRT3, ERBB2, RCOR1, RB1, NUP153, SNRNP70, NCOR1, UCP2, TIMM8A, MACROH2A2, SCO2, OPA3, HEXIM2,
NONO, SMC1B, HSPE1, H2AJ, H2AC14, H2AC7, H2AC17, H2AC12, H2AC11, FUT4, ACP3, CCNK, AFP, AKT1, NOP10, MACROH2A1, H2AC8, H2AC4, H2AZ2, MYBBP1A, JUN, OAT, MTHFD1L, H2AB1, WDHD1,
MYB, ALK, IMMT, HUS1, SAP30, EDNRB, SSRP1, MCM10, GPX1, NOP53, TIMM44, RNF4, CALR, HIPK2, MCM3, MED26, NANOG, CPSF2, DECR1, RUNX1, KLK3, GLB1, UBE2H, XRCC6, SATB2,
POMC, DNMT3B, EWSR1, MSL2, NOP58, RPA3, UCP3, TIMM23, TNF, GJB3, PIF1, ACTG1, NXF1, DCK, MXD4, CALM2, CALM3, CTNNA2, CALM1, PPIF, SCAI, SENP1, BCL2L1, GPX4, PALB2,
DDX20, RO60, ENDOG, LIG4, MED15, TPR, ACTB, TIMM13, CTBP1, ERCC5, KDM1A, HRAS, ZNF222, GNB1, OGDH, CD7, MCM4, CTCF, USP7, FAAP24, BBOX1, DMC1, RMI1, ZNF135, ZFPM1,
SENP3, MUS81, UCP1, BCL6B, TOP2B, MSH5, GCG, NOTCH1, RAD21, ZNF629, ZNF569, ZNF763, ZNF501, ASH2L, SGF29, POLR2A, TIPIN, ZNF44, DBF4, GSTA4, DDX19B, ALPP, SSB, MXI1, DLD,
GSTA1, NOP56, MECP2, HLA-DQA1, LONP1, GSTA3, MCM5, NUP98, PEX1, GSTA2, ALPG, WFS1, ALPL, PIAS1, CDK4, HSPA8, NPAT, MED16, HSP90AA1, GPX5, NELFB, HBA1, GAPDH, WDR82, MYOD1,
TERF2, STAB2, TRMU, ZNF436, HBA2, CTC1, CASP9, SUV39H1, LEMD3, CREB1, CHGA, RPL5, TOP1MT, XPC, NOP2, ERCC1, PIAS4, DICER1, PEX13, FBXW7, TIMM10, LYZ, MRPS7, PTPRC, RUNX1T1,
EBNA1BP2, MKI67, PHB1, ARID3A, IDH2, NDUFS2, MLLT1, CBX5, PCF11, TENT4A, CLK1, HLA-DRB1, TGFB1, MRPL12, CD19, EEF1A1, ELL2, RAD18, AIRE, SP140, SLX4, BMI1, HEY1, PLK1, SUDS3,
LRPPRC, MCM8, SERPINB6, PGR, RRN3, PNN, CSTF1, HFM1, BLM, SLBP, DAP3, GNL3L, GJB6, HSF1, SCO1, TG, NELFA, KMT2B, DDX47, MAPT, ERN1, DDB1, ZBTB7A, ZNF384, HORMAD1,
DMGDH, RUNX2, HDAC4, ODC1, SUN1, RUVBL2, HADHA, PES1, RECQL, AMELY, DRAP1, F8, FH, RMI2, COX17, MYOG, GABPB1, GFI1B, MED31, RPL11, CASP6, CFAP410, TXN, AKAP8, HNRNPA2B1,
SYCE2, STAT3, ANXA5, DBT, SYCE1, CUX1, ERCC4, ZNF346, CLSPN, SAP18, AMACR, HGS, WT1, KHDRBS1, MRPS12, ANG, AFF1, HTT, DNM1L, HTRA2, BCKDHB, PTHLH, EP400, CIZ1, PTBP1,
HIC1, SMARCAL1, PEX6, SIRT7, RNMT, PAX2, YEATS4, TADA3, KRAS, DNMT1, MTOR, PTEN, AMELX, RNASEH1, PRC1, TADA2A, NRAS, GEMIN4, KAT7, BCL2, KRT5, NDUFA5, POLR1A, CASP8, CTSK,
ISYNA1, DHX9, HNMT, CDK19, P4HB, MED14, MEPCE, TMEM70, C1D, MED6, MEN1, TRIM24, PURB, MTIF3, HIF1A, GFAP, PABPN1, GEN1, ITPR1, CD38, CD33, SNAI1, NGF, FANCG, RPA4,
TICAM2, GATAD2B, REC8, CTSB, HEY2, TK1, ITGA2, RNPS1, PTPA, SIRT5, LSM11, ACAA1, PEX5, ISG20, CBFA2T3, PKM, POP4, AICDA, SOX2, POU5F1, CCND3, MTRF1, TSPO, HNRNPK, ITPR3,
GCK, DNMT3A, DDX5, MYCL, STRA8, EIF2AK3, MRGBP, NF1, BCL11B, COX8A, SURF6, SRC, TFE3, MLH3, BANP, MND1, RAE1, H6PD, PTH, CISH, MED8, CHD3, RANGAP1, U2AF2, SREBF1,
C1QBP, GOT2, SALL4, NDUFS1, CDX2, CCNB1, PKLR, MBD3, MCRS1, SNW1, MED13L, GTF2H4, MTHFD1, GSR, PHF21A, ETFDH, CANX, MTHFR, ZNF74, APOE, FAAP100, COX10, GPI, RPS19, SARDH,
GFI1, CENPS, SETDB1, IL6, REV3L, MTRF1L, CLPP, PHAX, MSL3, ZFY, PNPT1, CTSL, EIF6, NXF3, HLA-B, BCOR, TRIM27, CASP8AP2, CCNL1, HCCS, MED17, H2AZ1, NABP2, PC, MRPL11,
SAP30L, EEF1A1P6, SBDS, ANOS1, NOLC1, TLE1, DHODH, MYEF2, SST, TEX12, G6PD, DMAP1, NME2, BCLAF1, DDX21, DNAJB1, TIMM22, COX5B, EEF1G, ESPL1, BAZ2A, NDUFV1, RBPJ, SPSB3, MYCN,
ATXN3, DIABLO, CLEC10A, WDR12, ATF6, PAX5, MIB1, CLOCK, TREX2, REST, NOL7, BOP1, XRCC1, TLE2, PSME3, BIRC5, YBX1, PRM1, SCX, PEX19, NXF2B, NXF2, SYPL1, HLA-DPB1, GFM1,
NPAS4, HES3, WRAP53, RING1, NUP214, B3GAT1, KAT2A, P3H4, ZNF331, MB, HDAC5, ATXN1, KGD4, SEC61A1, FTL, DMWD, SKI, SKP1, MPO, PHF19, FTH1, USP22, GSTT4, IGF1, CDK11A,
SYMPK, PDHA1, PLAT, TRIM28, EGFR, UTP4, CHD1, MX1, GSTT1, CALB2, CPS1, AFF2, SENP5, SMARCA5, MAMLD1, NDUFS3, GART, RBBP5, AK3, EED, GNL3, SETD1B, PPP1CA, DNASE1, ATXN7L3,
MED21, PTCD3, MED29, IFNA1, RPS14, PIAS3, HELQ, CRYZ, HADH, ZNF638, MED24, GADD45A, PIAS2, DDX56, UBE2I, CLEC3A, FGF2, NDUFA9, HINFP, DEDD, FLVCR2, RAG2, SMARCA1, SIRT4, PPARA,
GOT1, MED10, RIDA, OGT, MTIF2, NEIL1, REV1, GSTM1, PRMT1, ALDH2, POU5F1B, LARS1, CALCA, TOPORS, HMGB1, PUS1, HK1, HORMAD2, PPRC1, PDCD11, THRAP3, CYP2E1, TNP2, NMD3, CPSF6,
NME4, NUTF2, KMT2A, CLEC2B, CASQ1, DYRK1A, NOL6, CCND2, CDSN, SIRT2, HSP90B1, VDR, HLA-C, ARID4A, EXOG, EIF2S1, ERVW-1, SLK, FUS, LGALS1, HSPA2, RPP38, KRT8, COX11, BOLL,
PEX16, CXXC1, PCCA, COX7A1, TST, G6PC1, HES5, PINX1, HMGA1, ASXL1, MTPAP, NBN, FAN1, COX5A, DNAJC19, RARS1, UBE2K, MRM2, SSX1, HIC2, ZNF239, ZNF233, MAGOH, SALL1, MED7,
TIMELESS, CKAP2, PTCD1, TH, BRD2, SNAI2, AVPR2, LSM10, ERCC2, GLRX5, CALCOCO2, RPF2, DDX1, SAFB2, CTBP2, HES6, TLR9, TCOF1, ETHE1, GUSB, NFAT5, AGPAT2, LEP, CD22, MED25,
ESRRA, ERAL1, E2F4, CARM1, CNN1, MSH6, RNF8, RPS6, HOXA9, RBM14, TAF10, ALKBH5, FST, TCL1A, NCOR2, NPRL3, HMOX1, SIN3B, HSD11B1, RECQL5, WNT10A, NOS3, NOM1, EGR1, NOTCH4,
IRS1, RPS11, CCNL2, PHF1, SNU13, IL1B, CBX1, AURKB, TMEM54, TFF1, RBM4, SPG7, TRMT10C, RBM23, BACH2, TARDBP, RYR1, APEX2, PIP, TICRR, CCNH, PRDX5, FIS1, AFF3, RRM2,
SIRT6, ZFX, CTU2, GABPA, MNT, SRCAP, UTP18, PRM2, MEI1, SPATA22, PIN4, BCR, XBP1, ALAS1, DUS3L, VEGFA, DR1, UQCRFS1, AKAP8L, TLE5, MCAT, INSC, IFI16, PARG, TAF1L,
TDP1, RAD54B, MED30, MCM9, PEX12, IL2, GATAD2A, SHMT1, SRSF3, NUDT1, EIF4E, NSUN2, IDH1, MRM1, MC1R, NDUFAF5, CDKN2AIP, APOB, PEX2, DHX15, MGME1, NSMCE2, GPR148, STRAP, MALSU1,
RNF168, MED28, RBBP8, HNRNPL, TOMM40, PEX10, ELP3, MAPK8, HNRNPM, PA2G4, MNX1, NTHL1, RELA, MRM3, NUP93, CENPV, SMC1A, CUL4A, GTF3C1, HOXD9, ING4, NUP50P1, MTDH, CEBPD, HNF1A,
HES4, SERTAD3, MAGOHB, TIMM17A, SDHD, NXT1, NDUFS7, TADA2B, KLF4, ZPR1, TYSND1, CDC25A, FGA, HSPG2, PARK7, SNRPD2, COXFA4, NASP, ELAC2, LATS1, MTF2, RPS13, UBE2S, ATP5PO, MTO1,
CARD17P, CENPB, PPP1CB, HK2, ZBTB4, WDR46, LRWD1, POLR1G, FTO, EBF1, SNAI3, SLC6A4, SRPK1, RPS9, TIA1, WDR36, CRAT, DROSHA, TTF1, CASQ2, SSU72, DPY30, TMEM11, MANF, AARS1,
SMC5, MSH3, KLHL17, BARD1, MAF, NCOA1, GGN, PPP1CC, NPM2, ESR2, NKX2-1, TGIF2, ZHX2, STRA13, SFPQ, BRWD1, UBE2D2, RBSN, KLF10, MAX, RRS1, TNFSF10, APBB1, NNT, REM1,
NDUFV2, ORC3, XRCC3, RABL6, MIPEP, BSCL2, MLF1, FGFR1, SART3, TRIP13, MPG, ECI2, RRM1, APTX, DHX30, BCS1L, ENY2, SDHC, GEMIN5, HNF4A, PDGFRA, ETS1, RUNX3, NCOA2, MAP2,
SMAD2, RDH11, PEX3, MAML1, CTLA4, TNPO1, LONP2, TRH, NAT10, PRMT5, RPS12, APEX1, FRG1, CDK2AP1, PPAN, CSTB, ME3, MBD2, CSNK2A1, MBD3L1, ETV6, SLC25A20, IFNB1, PRDX3, SCCPDH,
GLRX2, OTOF, CLPB, MAFG, SUOX, TDP2, ALKBH1, SKIC8, SETD7, YTHDC1, PRMT2, PELP1, TAF1, INO80B, AFG3L2, TCERG1, SLC25A6, CTCFL, MEF2C, PQBP1, PAX8, MECOM, CENPF, NUP107, NUP62,
NME3, NUP50, PRL, ING1, TPI1, APP, CUL1, MED27, ING3, RPS2, CYCS, PRPF19, ANK1, GSTK1, PDGFB, HIPK3, ATP11A, RBMY1B, MBNL2, ABCB7, POLD1, MSX1, MMP9, KMT5A, CENPC,
LEF1, RAVER1, CIITA, USPL1, STAT1, RPS5, CCNA2, SRSF9, PRCC, PLK4, ABCB8, PGK1, PPP1R10, E2F7, BTAF1, CTSH, WARS1, CA2, SNIP1, RPL7A, COX6A1, NDUFAF1, TWIST1, AGXT, PRPF38A,
ACE, BGLAP, HCFC1, APAF1, NFS1, RGMB, MED9, RPAP2, ENTPD5, PAX6, USP28, COX15, NBPF1, F2, SKP2, EGLN2, COX18, EZH1, STAT2, INSR, POLR2F, RPL22, CCNA1, AK2, BCAS2,
BDNF, PRRC2A, FOXG1, PEX26, ILF3, HLA-A, GEMIN6, DES, PARL, FN1, NDUFS4, CD44, DLST, LDHB, AEBP2, PEX7, KAT14, SYCP2L, AGO2, KRT14, YME1L1, INCENP, PIN1, HBB, FASLG,
MRPS33, POLR2G, ACHE, TF, SPIN1, NRIP1, HMBOX1, ASF1A, REXO4, MRPS22, HIPK1, MRPL58, AGA, PIWIL1, RNASEL, YARS1, MRPL2, BPGM, MAG, SERAC1, THRA, GLI1, MCMBP, NME1-NME2, CST3,
CFH, TCEA2, SINHCAF, APOLD1, TBX2, HMGB3, UTP20, RNF212, MRPL37, LDHA, CASP2, HBP1, FOXP1, APPL1, NEIL3, UBR2, FOXJ3, DDX11L8, MXD1, RNGTT, ACAA2, ASPSCR1, MBNL1, BRMS1, FBN2,
CBX3, LGALS3, STX8, H1-5, ANKLE1, SMARCB1, BRMS1L, ABT1, NDUFB8, NR3C2, SAG, TSPYL1, SOX13, ABCB10, RBM27, PTMS, MBIP, POLL, TCF3, GZMB, DARS2, ALAS2, MORC3, HES2, ACIN1,
CHCHD1, DDX11, NR5A1, WDR83, TUBA1A, RTEL1, KMT2E, MUC2, TLE4, TAF6, FABP4, NOAZFP, EP300, MPI, SDF4, MYH14, ATAD5, NOC3L, JAK2, XRCC4, GFM2, USP36, PHF6, USP1, PAX7,
CTNNBL1, TYR, FGF1, FRY, FABP3, WTAP, ISG20L2, SRRM2, ATF4, SKIL, RAN, PSMD14, PCGF2, G2E3, ELOA2, SNRNP200, ZNF350, MRPS27, NYNRIN, NAB2, UBE2T, FOXO1, PTCD2, TAF7, SIM2,
RBMY1J, SOX9, CD163, MAML2, NR1D2, SIAH1, EXOSC5, INTS1, ATP5F1A, TSPYL2, SYNE3, TFIP11, TFPI, DDIT3, NEDD4L, MAML3, HBG2, KDELR1, CYP2C9, JARID2, LETM1, CA4, ZNF512, DMD, PBX1,
TRIT1, GNRH1, MAEA, RLIM, PSIP1, PER3, SGPL1, WDR43, CPSF4, N4BP1, HOXA2, DAZ1, LRRC41, SPAG11A, EML1, NPS, LCN2, FOXP2, MUC1, RAD23B, PIDD1, DAZL, SNRPD1, NXF5, HPR,
RPL6, HTN3, POLN, STK35, CLPX, HLA-DQA2, MTR, CNBP, TBX3, SLC35A2, ADH4, INTS6, RFWD3, HSPA5, BCL11A, HSPA1A, CDC34, CYB5A, MRPL43, MLLT3, TAGLN, PHF2, CYP1A1, PGM1, GNPAT,
CR1, TMBIM6, AGO1, EME1, RDH13, SRF, SUMF2, PRP4K, MAPK14, HBZ, PINK1, NAA35, MAP1LC3B2, FANCB, MDC1, SMAD3, ST6GALNAC1, GPS2, CRX, MRPL3, NES, CYP2C19, MYBL2, CERKL, SLC2A1,
DTYMK, COMMD1, RPL34, LCP2, ACTR8, EIF4A3, MBP, PMS1, GAST, MBD3L2, NBPF10, HSD11B2, POLH, ANKS1B, MTRR, BNIP3, TIPARP, ITGAM, ATIC, TAL1, RIOX2, KLF16, NPM3, NOX4, TOMM20,
NRG1, RUVBL1, UBE2B, ACADVL, LMO2, VBP1, PPA1, RPAIN, CHD7, INTS9, RBP3, SPAG11B, PLAG1, ST3GAL1, ELP4, CCNE1, UTP15, VSX2, TGS1, TENT4B, NDUFS8, RPTOR, NDUFB3, PRR14, NDUFA11,
HSPA9, HAND1, RRAD, RAD51C, UBIAD1, MAP4K5, MITF, BMS1, CYP2B6, KDM5A, ATPAF2, CFD, AK1, GEMIN7, ALLC, IRF1, SOCS3, DDX39A, HNRNPUL1, MED18, LCLAT1, RHO, INTS11, SERPINA6, TNKS,
POLB, RBBP6, NDUFAB1, ZFP1, NCOA6, PRDM16, AKT2, TTR, HLTF, SLC25A24, DOT1L, NAT2, CEACAM3, IL1A, NDUFC2, MAP4, COX19, ID2, TUG1, PRIMA1, ADH1B, SLIRP, GOLPH3, GGT1, GZMM,
SUPT20H, TEX11, FDX1, GMCL1, MEAF6, PPY, GMIP, HEYL, ABCB1, MTTP, SPSB1, FSCN1, NSUN4, ST6GALNAC3, SYNE1, SHH, NSD2, GRN, DNAJA1, SRRT, MTG1, NIPBL, GH1, FEV, ING2,
TYMS, MARCHF7, NADK, PPP6C, HELB, NAPA, DGKQ, PXMP4, ATP7B, DGKA, ATP7A, TSG101, NPC1, A4GALT, ATP12A, ATP4A, SCP2, PMEL, SLC32A1, NPC2, TIMM23B, KRTCAP2, SLC6A1, ABCD3, ABCD1,
BAAT, CHCHD3, ACOX1, PEX5L, ZFAND6, HAO1, HAO2, SLC38A4, MVK, ADGRA1, CMC1, DDOST, COA7, TRDN, NDFIP1, VPS4A, RPN1, DDO, RPN2, MOCS2, FRRS1L, NSF, NEDD4, NEU4, RC3H2,
ASPH, PAOX, GLRX, PIKFYVE, GABRB2, DAO, CCDC62, ATP2A1, PSG3, TPCN2, TOR1A, OSTC, LACTB, HLA-DPA1, ABCD2, SAMM50, CEMIP, ATP13A2, STT3A, SNX33, ABCD4, RER1, TM7SF2, CTSA, PGD,
HSD17B4, USE1, NEU2, NUCB1, PRELID1, DBI, NEU3, ECHS1, SLC35A3, FBXL4, VDAC1, PYM1, SUGP1, PGAM5, PEX11B, USP9X, TPP1, SLC35A1, CAST, TMEM245, AGPS, ACOX2, AGPAT3, CLNS1A, KCNIP4,
HS6ST2, DHCR7, SRP54, CKMT2, SNX16, SLC35D2, SLC25A37, CIAPIN1, SLC35B4, DUX4L8, ETV4, TMBIM4, RNF31, GOLIM4, NUP155, RANBP2, ACOX3, SLC35B2, MCOLN1, SLC15A3, EIF3G, FCGRT, SGK3, ENTPD4, LALBA,
HS6ST1, CASD1, TIMM50, CPOX, LRP10, CCN3, PLPP6, STIM1, ULK1, NOXA1, DFFA, ATP2C1, ENTPD1, NOSIP, TMTC2, NCSTN, SLC41A1, SLC35D4, NLN, SLN, DERL1, SEL1L, PRDX4, NOXO1, RHEB,
STAR, CLCN3, SLC31A1, VPS28, ERAP2, EDEM1, SYVN1, MGAT4C, TOMM7, CHMP5, SCAP, HADHB, EFNA2, SLC15A4, GDA, NLRP3, TRIAP1, DNAJC3, FUT8, LAMP1, NMS, DNAJB9, BBS1, SLC9A9, KLK15,
ENTPD8, UAP1, SHC1, B4GALT6, CD207, PIGB, SMR3B, SEC63, E2F5, EHHADH, PPP1R14A, PIGZ, SYT1, PGAP6, CKM, VKORC1, MAN2A1, VPS36, OPCML, VPS25, NQO1, TOR1AIP2, AKAP5, GCNT2, ENTPD3,
VWF, TAP2, VPS8, TXN2, NT5E, SEC62, GPX2, NOL3, TMX4, CRELD1, MAP3K11, GP2, CES1, BCL2L11, SLC37A3, PIGW, SLC9A6, BAK1, SNX4, ACVR1B, BLNK, RIPK2, SYT4, ATOX1, NTM,
TALDO1, WNT11, SV2B, LDHAL6A, UGDH, ADH5, TAFAZZIN, LAMP2, COLGALT1, DNAJB14, FOXJ1, PSMB10, SAMD8, PIGV, ALG13, ACSL1, SEPHS1, TFF3, CREB3L1, ALG14, ATL3, GIPC1, GCNT1, ORAI1, GGA2,
SLC33A1, ERP44, PPP3CC, HMGA2, LAX1, SLC37A2, MT4, ARV1, CYBB, MOGS, TFF2, PDIA3, SORL1, KPNA1, VPS35, FITM2, CHAC1, UBE2G1, TMX1, DNAJB12, OS9, DERL3, CHMP3, CHMP6, STIM2,
EDEM2, TAP1, TUSC3, FKBP7, PPOX, EXOC3, RTN4, UBE2J1, SORT1, AADAC, NOD1, STX5, RESP18, TSPAN16, ELK3, DGAT2, ATP6V0A1, SV2A, G6PC3, MBOAT4, CD79B, SELENOF, SP6, SOAT1, SYCN,
UBE2G2, SEC11A, UGT1A3, CD1D, STX3, CHMP2A, HAND2, CES2, NALF2, PID1, FAF2, UST, NOTCH3, UGT1A7, CHMP4B, YARS2, UGT1A10, ADPRS, UGT1A4, SDHB, UGT1A8, UGT1A5, ZNF410, SORD, CCL1,
PLOD3, HIBCH, UGT1A9, HTR2A, POMT2, LMF1, LRBA, CIB3, F13B, YKT6, TUFM, DENR, ACAT1, PPM1K, ETFB, RMND1, COG8, NUMBL, TIMM17B, ISCU, SLC25A38, SLC25A27, EEA1, COX6B1, PAM16,
ECI1, G6PC2, SLC37A1, SSR2, IGHV1-2, CHMP4A, STX2, OSBP, NDUFAF4, SLC17A5, PITRM1, ATP2A2, CYB5R3, ZYX, NOX1, PIGM, DUS1L, NOD2, SIL1, MBTPS1, NDUFA7, GPR37, ABCC1, AGK, SNX9,
CPT1A, MRPL41, GDAP1, NFE2L1, CTU1, EHF, PHB2, POPDC1, SULT4A1, NIPSNAP1, GRPR, UGT1A1, GATB, AQP1, LDLR, ARHGEF16, NDUFAF6, UGCG, PRORP, FCF1, MSRA, PACS2, RPL10, ARAF, HERC2,
GLS2, HYOU1, PPA2, SLC25A15, PCSK9, SLC25A3, MTRFR, MFF, AUH, ATP5PD, HIBADH, VAMP2, MCFD2, NME6, SHMT2, MRPL10, MRPL42, MRPS34, MRPL55, SLC25A2, LARS2, PMPCB, IGFL2, PPY2P, PABPC5,
ACOT12, IARS1, GADD45GIP1, CTSE, SLC25A11, VAV1, NCR2, MTERF3, APC, ERLIN2, GLS, ABCB9, USH2A, PHETA1, VCP, ACSS2, RTN4R, OXCT1, MRPL34, MRPS9, TRPC4AP, EYA1, MTFMT, COX7A2, DOLK,
CYTH1, MRTO4, MRPL38, POU3F4, CD3G, ACSM4, RDH14, METAP1D, ALDH5A1, SDHA, SLC25A25, PDE6D, MRPL27, IDH3B, SIX1, MRPS5, RHOD, NDUFA10, PPARGC1B, HAGH, NDUFC1, LINC00207, ATP13A1, RNF14, MICU1,
CCL16, MRPS11, PFKM, CREB3L4, MRPS14, RBBP9, DNAJA3, RPS15, TACO1, GCDH, IGF2R, DNM1, METTL17, MPV17L2, NDUFA8, MLYCD, C1QL3, GRSF1, SRBD1, UPP1, MPIG6B, ACAD9, SLC37A4, ISG15, PRNP,
SEC23A, ERLEC1, INPP1, MCTP1, KYAT1, SMPD1, ACOT2, VCAM1, AKAP1, MRPL48, AASS, MRPL18, BDH1, CREB3L3, ACKR5, TEFM, NDUFS6, MRPL53, TRAC, MIER1, TMPRSS13, KIF5B, TEAD2, MAOA, LRP2,
PREP, LETM2, DNASE1L1, NME1, ATAD1, SACS, SLC25A14, TMEM14C, XIAP, SRGN, CALCR, IGKV3-20, BAHCC1, MRPS15, MYOC, HSPA14, RRP1B, NOA1, MTERF2, VIRMA, LDB1, PHACTR3, FETUB, ALDH4A1, GGNBP1,
FOXN3, UTP6, TCF12, FPR3, UBE2M, ZSCAN4, PHKA2, FBF1, KLF1, ATP5PF, MRRF, PCLAF, PIK3C3, FOXP4, DEK, NDUFAF2, SSBP3, L3MBTL1, LRPAP1, HAX1, DHFR2, ALDH6A1, AMPD1, SMC2, MRPL28,
COX16, SERPINB3, CLK3, SENP7, SUB1, PIK3R2, NUTM1, GNL1, SLC25A10, GSTZ1, PNKP, GTPBP4, SS18, CAPN2, DUX4L6, NDUFB9, SCN10A, HOGA1, ERO1A, MPZL2, MSX2, MAOB, LUM, UBA2, NEUROG2,
CCN1, DAPK1, DAZ2, POLR2I, MPDU1, FXR1, CHCHD10, MRPS30, CMPK1, MRPL47, YAF2, WBP4, ZNF451, ZNF200, MYF5, PEMT, E2F8, RCE1, PDE2A, HSF2, VRK1, NKX2-2, GLDC, MMD, WDR20,
PCCB, PNISR, HDAC7, CSTF2T, PMS2, ZNF91, HMGCL, FURIN, SMC6, PKP3, MAF1, CIDEC, BACE1, TMEM254, EEPD1, KBTBD12, HESX1, NUFIP1, MBNL3, TTK, BHMT, STK4, CAPN13, TNP1, ERBB3,
MORC4, NDUFB6, PHYH, MIDN, DOCK11, RAD51D, NIP7, CLN3, OPTN, HNRNPF, CBLIF, RPS6KB2, SOX1, CDC5L, IRF2BP1, MRPS10, PLA2G6, CHRDL2, UGGT1, KRTAP1-3, APEH, RBL2, SCIN, ATP5IF1, SP3,
QARS, ZBTB10, MT2A, PLK2, GNL2, CHML, RPF1, TLK1, SPEN, PTCH1, NOL8, ZBTB42, AGL, WNT2, MTHFD2L, CKMT1A, ERH, OSR2, MRPS24, NMNAT3, TELO2, RARS2, IFNA7, MRPS16, CDKN1B,
RPS19BP1, PPIL1, C1QTNF6, NUDT16, RNF111, IWS1, SSBP2, HAT1, CALD1, MSC, KITLG, CKAP4, MYH6, TEX10, NELFE, SEC23B, FGF21, MAGEF1, ARSH, BCHE, LRCH4, SF3B4, SHQ1, ZBTB8A, CSTA,
ACD, RNF38, GNRHR, ZBTB5, PSG9, UBE3A, KPNB1, COL4A2, SP110, BYSL, SETX, UQCRC1, ZNF83, XRN2, EPX, RPS10, MORF4, SCD, ZCCHC7, IL32, ENC1, MRC1, PURA, CAPN10, TGIF1,
GARS1, SLC19A2, TERF2IP, NPHS1, CHMP2B, SOCS1, CDKL5, JTB, MPHOSPH6, RPRD1A, RPRD2, ZNF169, ZBTB45, MRPL36, DDX50, TRMT10A, RPL23, RASSF2, CMPK2, MTBP, CALU, PRF1, TRIM10, DTL, THOP1,
IBA57, BIK, FES, CDK10, THOC5, KMT5C, M6PR, CAD, ALKBH2, PER2, BUB1B, NDN, ADRB1, SCAF8, PLIN2, GEMIN8, DNASE1L2, CNGB1, ABCA1, TRIM26, LYAR, AEN, OAZ3, ATP5F1E, SCML2,
PYCR1

Gene set: membrane-enclosed lumen
The enclosed volume within a sealed membrane or between two sealed membranes. Encompasses the volume enclosed by the membranes of a particular organelle, e.g. endoplasmic reticulum lumen, or the space between the two lipid bilayers of a double membrane surrounding an organelle, e.g. nuclear envelope lumen. (Gene Ontology, GO_0031974)
